Organism: Homo sapiens
Source: Enrichr library Rare Diseases AutoRIF ARCHS4 Predictions
Set type: genes associated with a disease
Resource: https://amp.pharm.mssm.edu/geneshot/

Genes (200):
ABCC1 ABL1 ACIN1 ACTN4 AKT1 AKT1S1 AMOTL1 ANAPC2 ANKRD52 AP3D1 ARHGEF11 ASXL1 ATN1 ATP2A2 ATXN2L BAG6 BCAR1 BCL9L BRD2 BTBD2 CARM1 CCAR2 CD81 CDC42BPB CENPB
CHD4 CHERP CIC CLUH CNOT12 CNOT3 CPSF7 CREBBP CSNK1E CSNK1G2 CTB-50L17.10 CTDNEP1 DAG1 DAPK3 DAZAP1 DCAF15 DHX37 DIDO1 DLST DNM2 DOT1L DVL1 DVL3 EEF2 EIF3B
EIF4G1 EP400 ERF FBRS FBRSL1 FBXL19 FKBP10 FLNA FSCN1 FUS GANAB GATAD2A GCN1 GPR107 GSK3A GTF3C1 HCFC1 HDGF HDLBP HNRNPL HNRNPUL1 HNRNPUL2 HUWE1 ILF3 INCENP
INPPL1 INTS1 KDM5C KHSRP KIF13A KIF1C KIRREL1 KMT2B LAMB2 LARP1 LMNB2 LONP1 LSM14B LZTS2 MAFK MAML1 MAP7D1 MAPKAPK2 MAZ MBD3 MCM3AP MLLT1 MOGS MPRIP MTA1
MYBBP1A MYH9 MYO1C NACC1 NCOR2 NDST1 NELFB NEURL4 NFE2L1 NOP9 NOTCH2 NPLOC4 NUMA1 PABPC4 PBX2 PCNX3 PHRF1 PIEZO1 PIP5K1A PKD1P1 PLCG1 PLEKHM2 PLXNA1 POLR2A POM121
PPP1R12C PRKACA PRKCSH PRPF19 PRPF8 PRR12 PRRC2A PRRC2B PTBP1 PTPN23 RAB35 RAD23B RAI1 RANGAP1 RAVER1 REXO1 RP11-958N24.1 RPTOR SAMD4B SBF1 SBNO2 SCAF1 SCRIB SEC16A SELENON
SENP3 SEPTIN9 SERPINH1 SETD1A SF1 SF3A2 SH3PXD2A SIN3B SKI SLC12A4 SLC4A2 SMAD6 SMARCD1 SMG5 SPINDOC SRCAP SRF SRRM2 STRN4 SUPT6H SYDE1 SYMPK SZRD1 TAF15 TAOK2
TCF20 TEAD1 TMEM259 TNPO2 TNRC18 TRIM28 TRIP10 TRRAP U2AF2 UBR4 UBTF ULK1 UPF1 USP19 USP36 WIZ XAB2 YAP1 ZC3H7B ZDHHC5 ZNF316 ZNF592 ZNF598 ZNF777 ZNF865

Gene list: Ulnar-mammary syndrome
